mmu-miR-181d-5p
Mus musculus, Enrichr library miRTarBase 2017

Set type: experimentally supported targets of a microRNA
Resource: http://mirtarbase.mbc.nctu.edu.tw/

Genes (28):
Adamts9 Nacc1 Pabir2 Ikzf2 Rad51d Fhip2b Itpk1 Ap1g1 Osbpl3 Stk32a Clmn Dipk1c Tulp3 HLA-A Ebf3 Dagla Arhgef15 Zfp689 C17ORF100 Aqp3 Runx1 Sgpp1 Spp1 Trim2 Gpd1l Smarca4
Bnc2 Atp2a2
